Gene list: in utero embryonic development
Species: Homo sapiens
Database: Harmonizome dataset GO Biological Process Annotations 2025
Description: The process whose specific outcome is the progression of the embryo in the uterus over time, from formation of the zygote in the oviduct, to birth. An example of this process is found in Mus musculus. (Gene Ontology, GO_0001701)
Link: http://amigo.geneontology.org/amigo/term/GO:0001701
Set type: biological process
Association: gene-biological process associations from curated gene annotations
Measurement: association by literature curation

Genes (28):
- PRKD2 (protein kinase D2)
- HINFP (histone H4 transcription factor)
- IGF2 (insulin like growth factor 2)
- LIG4 (DNA ligase 4)
- STIL (STIL centriolar assembly protein)
- BMP2 (bone morphogenetic protein 2)
- TGFB3 (transforming growth factor beta 3)
- MBNL1 (muscleblind like splicing regulator 1)
- TGFBR1 (transforming growth factor beta receptor 1)
- FLCN (folliculin)
- VEGFA (vascular endothelial growth factor A)
- ESRRB (estrogen related receptor beta)
- MYH6 (myosin heavy chain 6)
- TFEB (transcription factor EB)
- PDGFB (platelet derived growth factor subunit B)
- PTPRR (protein tyrosine phosphatase receptor type R)
- SOX8 (SRY-box transcription factor 8)
- FUT8 (fucosyltransferase 8)
- FOXF1 (forkhead box F1)
- FOXD3 (forkhead box D3)
- PKD1 (polycystin 1, transient receptor potential channel interacting)
- EGFL8 (EGF like domain multiple 8)
- ARNT2 (aryl hydrocarbon receptor nuclear translocator 2)
- FGFR2 (fibroblast growth factor receptor 2)
- CHD7 (chromodomain helicase DNA binding protein 7)
- WNT7B (Wnt family member 7B)
- ZNF568 (zinc finger protein 568)
- ADAM10 (ADAM metallopeptidase domain 10)
